Relations of Homo sapiens CFAP100 in MSigDB transcription factor motif sets, through Pathway Commons

CFAP100 has its expression controlled by VDR.